Organism: Bos taurus
Source: Gene Ontology annotations
Aspect: molecular function
Evidence codes: IEA electronic annotation

Genes annotated directly (2):
- PAPSS1 (3'-phosphoadenosine 5'-phosphosulfate synthase 1): enables, IEA
- PAPSS2 (3'-phosphoadenosine 5'-phosphosulfate synthase 2): enables, IEA

GO term: sulfate adenylyltransferase (ATP) activity
Catalysis of the reaction: sulfate + ATP + H+ = adenosine 5'-phosphosulfate + diphosphate.
Identifier: GO:0004781
Synonyms: ATP:sulfate adenylyltransferase activity; sulphate adenylyltransferase (ATP) activity
Parent terms: is a sulfate adenylyltransferase activity
